Organism: Homo sapiens
Source: Enrichr library DisGeNET
Set type: genes associated with a disease
Resource: https://www.disgenet.org

Genes (21):
AVP BDNF CNTNAP2 CPLX1 CPLX2 DIPK1A DRD5 GRIN1 HTR1B HTR2A NALCN NALCN-AS1 NCKAP5 NR3C1 NTRK1 PHF8 PVALB RBM12 RIN2 SELENBP1 SNAP25

Set: Psychosis, Brief Reactive
